Gene set: GOBP_REGULATION_OF_SYSTEM_PROCESS
Species: Mus musculus
Database: MSigDB 2026.2.Mm, GO biological process
Description: regulation of system process
Exact source: GO:0044057

Members (691):
Abat, Abcc8, Abcc9, Abcg2, Abcg5, Abcg8, Abl1, Acacb, Ace, Ace2, Acp3, Actn3, Acvr2a, Ada, Adcy10, Add3, Adgrd1, Adipoq, Adk, Adm, Adm2, Adora1, Adora2b, Adora3, Adra1a,
Adra1b, Adra1d, Adra2a, Adra2b, Adra2c, Adrb1, Adrb2, Adrb3, Afdn, Ager, Agrn, Agt, Agtr1a, Agtr1b, Agtr2, Ahr, Aif1, Akap1, Akap6, Akap9, Akt1, Alox5, Ank2, Anxa6, Apela,
Apln, Apoa1, Apoa2, Apoa4, Apoe, App, Aqp1, Arg2, Arhgap42, Asic2, Atp1a1, Atp1a2, Atp1b1, Atp2a1, Atp2a2, Atp2b1, Atp2b4, Atp5pf, Atpsckmt, Avp, Avpr1a, Avpr1b, Avpr2, Baiap2, Becn1,
Bin1, Bmp10, Bmp6, Bmpr2, C1qtnf1, C3, Cacna1b, Cacna1c, Cacna1d, Cacna1e, Cacna1g, Cacna1h, Cacna1s, Cacna2d1, Cacnb1, Cacnb2, Cacnb3, Cacng1, Calca, Calcrl, Cald1, Calhm5, Calm1, Calm2, Calm3,
Camk2d, Camk2g, Cartpt, Casq1, Casq2, Casr, Cav1, Cav3, Cbln1, Cc2d1a, Ccl3, Ccn2, Ccn3, Ccn4, Cd38, Cdk18, Cdk9, Celf4, Cers1, Chga, Chrm2, Chrm3, Chrna2, Chrna3, Chrna5,
Chrna7, Chrnb4, Cldn15, Cldn2, Cmya5, Cntnap2, Corin, Coro2b, Crh, Crhbp, Crhr1, Crhr2, Cry1, Cry2, Csrp3, Cst7, Ctdp1, Ctnna3, Ctsc, Cttn, Cux2, Cx3cl1, Cxadr, Cyba, Cyp19a1,
Cyp27b1, Cyp2j5, Cyp8b1, Cysltr1, Dab2, Dag1, Dbh, Dbn1, Ddx39b, Dgat1, Dicer1, Dlg1, Dlg4, Dmd, Dmpk, Dock4, Dock5, Drd1, Drd2, Drd4, Dsc2, Dsg2, Dsp, Dusp5, Dvl1,
Ece1, Ecrg4, Edn1, Edn2, Edn3, Ednra, Ednrb, Egfr, Egr2, Ehd3, Eif2ak3, Eif4a3, Eif4a3l1, Eif4a3l2, Elovl4, Emp2, Eno1, Enpp7, Ep300, Epas1, Epb41, Erbb4, Errfi1, F2r, F2rl1,
Faah, Fabp5, Fbxo32, Fdps, Ffar3, Fga, Fgb, Fgf10, Fgf12, Fgf13, Fgfbp3, Fgfr1, Fgfr4, Fgg, Fig4, Fkbp1a, Fkbp1b, Flna, Flt1, Fmr1, Foxl2, Foxn4, Foxo1, Foxo3, Foxp1,
Fto, Fxyd1, G6pd2, G6pdx, Gaa, Gal, Galr1, Gas6, Gata4, Gata5, Gba1, Gch1, Gdf9, Ghrl, Ghsr, Gja1, Gja5, Gjc1, Gjd3, Glp1r, Glra1, Glrx3, Gls, Gm28040, Gnao1,
Gnaq, Gnas, Gpd1l, Gper1, Gpr171, Gpr35, Gpr39, Grcc10, Gria1, Gria2, Grik1, Grik2, Grin1, Grin2a, Grin2b, Grin2c, Grin2d, Grip1, Grip2, Grk2, Grm1, Grm3, Grm5, Grp, Gsk3a,
Gsk3b, Gsn, Gstm7, Gsto1, Gsx2, Gtf2i, Gtf2ird1, Gtf2ird2, Gucy1a1, Hamp, Hamp2, Hand2, Hbegf, Hcn4, Hcrt, Hdac4, Hey2, Hgf, Hif1a, Hip1r, Hmgcr, Hopx, Hrc, Hrh1, Hrh2,
Hsp90aa1, Htr1a, Htr2a, Htr2c, Htr7, Icam1, Ifng, Igf1, Igfbp5, Igsf11, Igsf9b, Il10, Il10ra, Il6, Inha, Inhba, Inhbb, Inpp5k, Ins1, Ins2, Irag1, Irx3, Irx5, Isl1, Isx,
Itga2, Itga4, Itga9, Itgax, Itgb1, Jam2, Jarid2, Jund, Jup, Kbtbd13, Kcna1, Kcna5, Kcnc4, Kcnd2, Kcnd3, Kcne1, Kcne2, Kcne3, Kcne4, Kcne5, Kcnh2, Kcnip1, Kcnip2, Kcnj2, Kcnj5,
Kcnj8, Kcnk9, Kcnma1, Kcnn2, Kcnn4, Kcnq1, Kdm5b, Kiss1r, Kit, Klf4, Lck, Lep, Lif, Lmcd1, Lmna, Lpcat3, Lpin1, Lrrk2, Mag, Map2k1, Mapk8ip2, Mc3r, Mdm2, Mdm4, Mecp2,
Mef2a, Mef2c, Mfn2, Mgll, Mir208a, Mir23a, Mir448, Mlip, Mmp2, Mrgprd, Mrgprx1, Mrtfa, Mstn, Mtg1, Mtg2, Mtmr2, Mtnr1b, Mtor, Mtpn, Mybpc3, Myh6, Myh7, Myh7b, Myl2, Myl3,
Myl4, Mylk, Mylk2, Mymk, Myocd, Myog, Myrf, Nalcn, Nalf1, Ncmap, Negr1, Neto1, Neurod1, Neurog1, Nfatc1, Nfatc3, Ngfr, Nherf1, Nkx2-5, Nkx3-1, Nlgn1, Nlgn2, Nlgn3, Nlgn4l, Nmu,
Nmur2, Nol3, Nos1, Nos1ap, Nos3, Notch1, Npff, Npnt, Nppa, Nppb, Npr3, Npsr1, Npvf, Npy1r, Npy2r, Nr1h2, Nr1h3, Nr3c1, Nr4a1, Nr4a3, Nrdc, Nrg1, Nrxn1, Nsf, Ntrk2,
Ntsr1, Nup155, Oga, Oprk1, Oprm1, Or51e2, Oxgr1, Oxt, Oxtr, P2rx1, P2rx4, Pak1, Pard3, Parp1, Parp2, Pawr, Pbx3, Pclo, Pde1c, Pde4b, Pde4d, Pde5a, Pde9a, Pdgfb, Pebp1,
Per2, Pex5l, Phox2b, Pi16, Pik3r1, Pin1, Pin1rt1, Pirt, Pkp2, Plk2, Pln, Pmch, Pnoc, Pomc, Popdc1, Popdc2, Ppara, Pparg, Ppp3ca, Prap1, Prkag3, Prkar1b, Prkca, Prkcz, Prkd1,
Prkg1, Prkn, Prok2, Ptafr, Pten, Ptger2, Ptger3, Ptger4, Ptgs1, Ptgs2, Ptk2, Ptk2b, Ptpn1, Ptpn11, Ptpro, Pyy, Qki, Rab8b, Rangrf, Rapgef4, Rbfox2, Rbm10, Reln, Rem1, Ren1,
Retn, Rgs2, Rgs4, Rhoa, Rims1, Rims2, Rnf10, Rnf207, Rnf220, Rock1, Rock2, Rrad, Runx1, Ryr1, Ryr2, S100a1, S100b, S1pr2, Scn10a, Scn1b, Scn2b, Scn3b, Scn4a, Scn4b, Scn5a,
Sct, Selenon, Sema3a, Setd3, Sgms1os1, Sh3gl1, Shank1, Shank3, Shc1, Shox2, Sirt1, Slc1a1, Slc22a21, Slc22a5, Slc25a12, Slc25a4, Slc4a3, Slc8a1, Slc8a2, Slc8a3, Slc9a1, Slc9a3, Sln, Smad3, Smad4,
Smad6, Smad7, Smarca4, Smr2, Smr2l, Smr3a, Smtn, Smtnl1, Smtnl2, Snta1, Soat2, Sod1, Sox10, Sp4, Sphk1, Spp1, Sptbn4, Spx, Src, Srebf1, Srf, Sri, Srl, Ssh1, Stc1,
Stk39, Strit1, Stub1, Stx1a, Stx1b, Sumo1, Sv2a, Sv2c, Svep1, Syne1, Tac1, Tac4, Tacr1, Tacr2, Tacr3, Tafa4, Tbc1d24, Tbx18, Tbx2, Tbx5, Tbxa2r, Tbxas1, Tead1, Tenm4, Tff2,
Tgfb2, Th, Thra, Thrb, Tifab, Tlx3, Tmem100, Tmem108, Tmem161b, Tmem25, Tmem38a, Tmem38b, Tmem65, Tmem98, Tnf, Tnfrsf1a, Tnfrsf1b, Tnfrsf21, Tnnc1, Tnnc2, Tnni1, Tnni3, Tnni3k, Tnnt1, Tnnt2,
Tnnt3, Tnr, Tomm70a, Tpm1, Tppp, Trf, Trim63, Trip10, Trpa1, Trpc3, Trpm4, Trpv1, Trpv4, Tshz3, Tspo, Ttn, Twf1, Tymp, Ucn, Ucn2, Unc13b, Unc79, Unc80, Utrn, Uts2,
Uts2r, Vdr, Wasf3, Wdr35, Wnk1, Wnk3, Wnk4, Wnt7a, Yy1, Zc3h12a, Zdhhc21, Zfhx2, Zfp418, Zfp488, Zmpste24, Zmynd8
